Cell type: Endothelial cells, Liver
Species: Mus musculus
Database: singleCellBase
Subtypes: Liver Endothelial cells (LECs); Liver sinusoidal endothelial cells (lsecs); Liver Endothelial cells
Papers: Single-cell transcriptomics of 20 Mouse organs creates a Tabula Muris | Tissue Repair in the Mouse Liver Following Acute Carbon Tetrachloride Depends on Injury-Induced Wnt/beta-Catenin Signaling | Landscape of Intercellular Crosstalk in Healthy and NASH Liver Revealed by Single-Cell Secretome Gene Analysis | Single-Cell Transcriptomes Reveal Characteristic Features of Mouse Hepatocytes with Liver Cholestatic Injury | Intestinal IL-17R Signaling Constrains IL-18-Driven Liver Inflammation by the Regulation of Microbiome-Derived Products
Tissue: Liver

Markers, PMID 30283141 (4):
- Kdr (kinase insert domain protein receptor)
- Nrp1 (neuropilin 1)
- Oit3 (oncoprotein induced transcript 3)
- Pecam1 (platelet/endothelial cell adhesion molecule 1)

Markers, PMID 30762896 (1):
Pecam1

Markers, PMID 31398325 (1):
Stab2

Markers, PMID 31398325 (1):
Stab2

Markers, PMID 31398325 (1):
Stab2

Markers, PMID 31514486 (1):
Pecam1

Markers, PMID 31747600 (5):
Ushbp1 Bmp2 F8 Mmrn2 Oit3

Markers, PMID 31784108 (4):
Igfbp7, Egflfl7, Kdr, Aqp1

Markers, PMID 32145072 (15):
Ackr5, Aqp1, Cavin2, Cldn5, Clec4g, Egf17, Fcgr2b, Gpihbp1, Kdr, Lyve1, Nrp1, Pde2a, Ptprb, Stab1, Stab2

Markers, PMID 32362324 (20):
- Eng (endoglin)
- Clec4g (C-type lectin domain family 4, member g)
- Aqp1 (aquaporin 1)
- Adgrf5 (adhesion G protein-coupled receptor F5)
- Timp3 (tissue inhibitor of metalloproteinase 3)
- Il6st (interleukin 6 signal transducer)
- Gpihbp1 (GPI-anchored HDL-binding protein 1)
- Kdr (kinase insert domain protein receptor)
- Fabp4 (fatty acid binding protein 4, adipocyte)
- Rspo3 (R-spondin 3)
- Igfbp7 (insulin-like growth factor binding protein 7)
- Bgn (biglycan)
- Egfl7 (EGF-like domain 7)
- Tinagl1 (tubulointerstitial nephritis antigen-like 1)
- Ptprb (protein tyrosine phosphatase receptor type B)
- Fcgr2b (Fc receptor, IgG, low affinity IIb)
- Bmp2 (bone morphogenetic protein 2)
- Cavin2 (caveolae associated 2)
- Dnase1l3 (deoxyribonuclease 1-like 3)
- Ehd3 (EH-domain containing 3)

Markers, PMID 32455750 (1):
Ptprb

Markers, PMID 32513687 (1):
- Clec14a (C-type lectin domain family 14, member a)

Markers, PMID 32663195 (4):
- Clec4g (C-type lectin domain family 4, member g)
- F8 (coagulation factor VIII)
- Kdr (kinase insert domain protein receptor)
- Sparc (secreted acidic cysteine rich glycoprotein)

Markers, PMID 33106666 (8):
- Ackr5 (atypical chemokine receptor 5)
- Ptprb (protein tyrosine phosphatase receptor type B)
- Kdr (kinase insert domain protein receptor)
- Fabp4 (fatty acid binding protein 4, adipocyte)
- Aqp1 (aquaporin 1)
- Clec4g (C-type lectin domain family 4, member g)
- Dnase1l3 (deoxyribonuclease 1-like 3)
- Gpihbp1 (GPI-anchored HDL-binding protein 1)

Markers, PMID 33106666 (4):
- Bhlhe40 (basic helix-loop-helix family, member e40)
- Inhbb (inhibin beta-B)
- Lrg1 (leucine-rich alpha-2-glycoprotein 1)
- Thbd (thrombomodulin)
